Organism: Caenorhabditis elegans
Source: WormBase phenotype annotations

Genes whose perturbation gives this phenotype (13):
- 21ur-5298 (ncRNA): (allele) WBPaper00039822
- adp-1: (allele) WBPaper00005150
- cln-3.2 (Battenin): (allele) WBPaper00066025
- dhs-1 (Retinol dehydrogenase 12-like): (allele) WBPaper00066025
- dop-1 (Dopamine receptor 1): (allele) WBPaper00039822
- dop-3 (Dopamine receptor 3): (allele) WBPaper00039822
- gpc-1 (Guanine nucleotide-binding protein subunit gamma): (allele) WBPaper00005150
- hlh-17 (Helix-loop-helix protein 17): (allele) WBPaper00039822
- nhx-5 (Sodium/hydrogen exchanger): (allele) WBPaper00066025
- nhx-8 (Sodium/hydrogen exchanger): (allele) WBPaper00066025
- osm-9 (Ion transport domain-containing protein): (allele) WBPaper00005150
- pbo-4 (Na(+)/H(+) exchanger protein 7): (allele) WBPaper00066025
- Y18D10A.28 (ncRNA): (allele) WBPaper00066025

Phenotype: sodium chloride adaptation defective
Animals do not exhibit characteristic chemoattractive desensitization to sodium chloride in a time-concentration dependent and reversible manner compared to control.
Identifier: WBPhenotype:0001446
Parent terms: is a aqueous adaptation defective
